cell size: decreased (part 2 of 2)
Candida albicans SC5314, Candida Genome Database phenotype annotations

The size of the cell.

Genes whose perturbation gives this phenotype, continued:
- RPL18: null, heterozygous diploid, large-scale survey PMID:28040776
- DOA1: null, heterozygous diploid, large-scale survey PMID:28040776
- C4_06700W_A: null, heterozygous diploid, large-scale survey PMID:28040776
- RIM21: null, heterozygous diploid, large-scale survey PMID:28040776
- ULP3: null, heterozygous diploid, large-scale survey PMID:28040776
- RFX1: null, heterozygous diploid, large-scale survey PMID:28040776
- DIP2: null, heterozygous diploid, large-scale survey PMID:28040776
- HBR1: null, heterozygous diploid, large-scale survey PMID:28040776
- SSN3: null, heterozygous diploid, large-scale survey PMID:28040776
- CHK1: null, heterozygous diploid, large-scale survey PMID:28040776
- CAALFM_C406420WA: null, heterozygous diploid, large-scale survey PMID:28040776
- RIX7: null, heterozygous diploid, large-scale survey PMID:28040776
- ADE6: null, heterozygous diploid, large-scale survey PMID:28040776
- CAALFM_C700850WA (uncharacterized protein): null, heterozygous diploid, large-scale survey PMID:28040776
- RPL20B: null, heterozygous diploid, large-scale survey PMID:28040776
- CAALFM_C103280WA: null, heterozygous diploid, large-scale survey PMID:28040776
- CAALFM_C307800CA (uncharacterized protein): null, heterozygous diploid, large-scale survey PMID:28040776
- TIM23: null, heterozygous diploid, large-scale survey PMID:28040776
- ALT1: null, heterozygous diploid, large-scale survey PMID:28040776
- CAALFM_C403040WA: null, heterozygous diploid, large-scale survey PMID:28040776
- CAALFM_C200760CA: null, heterozygous diploid, large-scale survey PMID:28040776
- BUD31: null, heterozygous diploid, large-scale survey PMID:28040776
- CAALFM_C300300WA: null, heterozygous diploid, large-scale survey PMID:28040776
- CSA1: null, heterozygous diploid, large-scale survey PMID:28040776
- CAALFM_CR05800CA: null, heterozygous diploid, large-scale survey PMID:28040776
- BZZ1: null, heterozygous diploid, large-scale survey PMID:28040776
- CAALFM_C100210CA: null, heterozygous diploid, large-scale survey PMID:28040776
- CBK1: null, homozygous diploid, classical genetics PMID:30921326
- CRN1: null, heterozygous diploid, large-scale survey PMID:28040776
- STE23: null, heterozygous diploid, large-scale survey PMID:28040776
- EFT2: null, heterozygous diploid, large-scale survey PMID:28040776
- CAALFM_C208150WA: null, heterozygous diploid, large-scale survey PMID:28040776
- CCT6: null, heterozygous diploid, large-scale survey PMID:28040776
- TIP1: null, heterozygous diploid, large-scale survey PMID:28040776
- HIS3: null, heterozygous diploid, large-scale survey PMID:28040776
- CAALFM_C301620WA: null, heterozygous diploid, large-scale survey PMID:28040776
- SAP1: null, heterozygous diploid, large-scale survey PMID:28040776
- SFI1: null, heterozygous diploid, large-scale survey PMID:28040776
- CHS5: null, heterozygous diploid, large-scale survey PMID:28040776
- CAALFM_C700330CA: null, heterozygous diploid, large-scale survey PMID:28040776
- CAALFM_CR02420WA: null, heterozygous diploid, large-scale survey PMID:28040776
- FGR28: null, heterozygous diploid, large-scale survey PMID:28040776
- FRE7 (Fre7p): null, heterozygous diploid, large-scale survey PMID:28040776
- RPL25: null, heterozygous diploid, large-scale survey PMID:28040776
- CAALFM_C210700CA: null, homozygous diploid, classical genetics PMID:30921326
- WOR2: null, homozygous diploid, classical genetics PMID:30921326
- ERB1: null, heterozygous diploid, large-scale survey PMID:28040776
- C6_01090C_A: null, heterozygous diploid, large-scale survey PMID:28040776
- SWI6: null, heterozygous diploid, large-scale survey PMID:28040776
- UBP1: null, heterozygous diploid, large-scale survey PMID:28040776
- SRB8: null, homozygous diploid, classical genetics PMID:30921326
- CIS301: null, heterozygous diploid, large-scale survey PMID:28040776
- CAALFM_C106590CA: null, heterozygous diploid, large-scale survey PMID:28040776
- CAALFM_C603530CA: null, heterozygous diploid, large-scale survey PMID:28040776
- ZCF7: null, heterozygous diploid, large-scale survey PMID:28040776
- GCN20: null, heterozygous diploid, large-scale survey PMID:28040776
- CAALFM_C601870CA: null, heterozygous diploid, large-scale survey PMID:28040776
- CAALFM_C402430WA: null, heterozygous diploid, large-scale survey PMID:28040776
- CAALFM_C304700WA: null, heterozygous diploid, large-scale survey PMID:28040776
- CAALFM_C208700CA: null, heterozygous diploid, large-scale survey PMID:28040776
- CAALFM_C405740CA: null, heterozygous diploid, large-scale survey PMID:28040776
- CAALFM_C603620CA: null, heterozygous diploid, large-scale survey PMID:28040776
- PEX25: null, heterozygous diploid, large-scale survey PMID:28040776
- ARC19: null, heterozygous diploid, large-scale survey PMID:28040776
- CAALFM_C112090CA: null, heterozygous diploid, large-scale survey PMID:28040776
- CAALFM_CR04490CA: null, heterozygous diploid, large-scale survey PMID:28040776
- ELM1: null, heterozygous diploid, large-scale survey PMID:28040776
- TRS20: null, heterozygous diploid, large-scale survey PMID:28040776
- GAP5: null, heterozygous diploid, large-scale survey PMID:28040776
- CAALFM_C103830CA (exosome non-catalytic core subunit): null, heterozygous diploid, large-scale survey PMID:28040776
- CAALFM_C106410WA: null, heterozygous diploid, large-scale survey PMID:28040776
- CAALFM_C305380WA: null, heterozygous diploid, large-scale survey PMID:28040776
- PAN3 (Pan3p): null, heterozygous diploid, large-scale survey PMID:28040776
- BMT6: null, heterozygous diploid, large-scale survey PMID:28040776
- RLP24: null, heterozygous diploid, large-scale survey PMID:28040776
- VPS4: null, heterozygous diploid, large-scale survey PMID:28040776
- RPN2: null, heterozygous diploid, large-scale survey PMID:28040776
- FUM12: null, heterozygous diploid, large-scale survey PMID:28040776
- FLC1: null, heterozygous diploid, large-scale survey PMID:28040776
- CAALFM_C401460CA (uncharacterized protein): null, heterozygous diploid, large-scale survey PMID:28040776
- SPB1: null, heterozygous diploid, large-scale survey PMID:28040776
- SKY2: null, homozygous diploid, classical genetics PMID:30921326
- CAALFM_CR07160CA: null, heterozygous diploid, large-scale survey PMID:28040776
- CAALFM_CR04140WA: null, heterozygous diploid, large-scale survey PMID:28040776
- CAALFM_C102740CA: null, heterozygous diploid, large-scale survey PMID:28040776
- SRP40: null, heterozygous diploid, large-scale survey PMID:28040776
- CAALFM_C404560CA: null, heterozygous diploid, large-scale survey PMID:28040776
- CAALFM_C304970CA: null, heterozygous diploid, large-scale survey PMID:28040776
- MET6: null, heterozygous diploid, large-scale survey PMID:28040776
- CAALFM_CR03840CA: null, heterozygous diploid, large-scale survey PMID:28040776
- DOT6: null, homozygous diploid, classical genetics PMID:30921326
- UBI3: null, heterozygous diploid, large-scale survey PMID:28040776
- CAALFM_CR05980WA: null, heterozygous diploid, large-scale survey PMID:28040776
- HMO1: null, homozygous diploid, classical genetics PMID:30921326
- SNP1: null, heterozygous diploid, large-scale survey PMID:28040776
- CAALFM_C112350WA: null, heterozygous diploid, large-scale survey PMID:28040776
- AGM1: null, heterozygous diploid, large-scale survey PMID:28040776
- CAALFM_C107840WA: null, heterozygous diploid, large-scale survey PMID:28040776
- CAALFM_C103920CA: null, heterozygous diploid, large-scale survey PMID:28040776
- HNM4 (Hnm4p): null, heterozygous diploid, large-scale survey PMID:28040776
- RSC2: null, heterozygous diploid, large-scale survey PMID:28040776
- HGT6: null, heterozygous diploid, large-scale survey PMID:28040776
- CAALFM_C703890CA: null, heterozygous diploid, large-scale survey PMID:28040776
- RGD3: null, heterozygous diploid, large-scale survey PMID:28040776
- RPL28 (60S ribosomal protein uL15): null, heterozygous diploid, large-scale survey PMID:28040776
- CAALFM_C305320WA: null, heterozygous diploid, large-scale survey PMID:28040776
- CAALFM_C200280CA: null, heterozygous diploid, large-scale survey PMID:28040776
- C1_02140C_A: null, heterozygous diploid, large-scale survey PMID:28040776
- HAP31: null, heterozygous diploid, large-scale survey PMID:28040776
- GTT12: null, heterozygous diploid, large-scale survey PMID:28040776
- CAALFM_C210870WA: null, heterozygous diploid, large-scale survey PMID:28040776
- PGA18: null, heterozygous diploid, large-scale survey PMID:28040776
- ALO1: null, heterozygous diploid, large-scale survey PMID:28040776
- CAALFM_C207390CA (uncharacterized protein): null, heterozygous diploid, large-scale survey PMID:28040776
- CAALFM_CR03400WA: null, heterozygous diploid, large-scale survey PMID:28040776
- CEF3: null, heterozygous diploid, large-scale survey PMID:28040776
- ENG1: null, heterozygous diploid, large-scale survey PMID:28040776
- CAALFM_CR04170WA: null, heterozygous diploid, large-scale survey PMID:28040776
- MBF1: null, heterozygous diploid, large-scale survey PMID:28040776
- MIS12: null, heterozygous diploid, large-scale survey PMID:28040776
- SCH9 (serine/threonine protein kinase): null, heterozygous diploid, large-scale survey PMID:28040776; null, homozygous diploid, classical genetics PMID:20345900; null, homozygous diploid, classical genetics PMID:30921326; 1 more
- PEA2: null, heterozygous diploid, large-scale survey PMID:28040776
- CAALFM_C501490CA: null, heterozygous diploid, large-scale survey PMID:28040776
- DOS2: null, heterozygous diploid, large-scale survey PMID:28040776
- ARO80: null, homozygous diploid, classical genetics PMID:30921326
- CAALFM_C604320CA: null, heterozygous diploid, large-scale survey PMID:28040776
- FRS2: null, heterozygous diploid, large-scale survey PMID:28040776
- SFP1: null, homozygous diploid, classical genetics PMID:30921326; null, heterozygous diploid, large-scale survey PMID:28040776
- CAALFM_C402190CA: null, heterozygous diploid, large-scale survey PMID:28040776
- CAALFM_C109470CA: null, heterozygous diploid, large-scale survey PMID:28040776
- CAALFM_CR02100CA: null, heterozygous diploid, large-scale survey PMID:28040776
- CAALFM_C302620CA: null, heterozygous diploid, large-scale survey PMID:28040776
- HGC1: null, heterozygous diploid, large-scale survey PMID:28040776
- NOT5: null, heterozygous diploid, large-scale survey PMID:28040776
- FOL1: null, heterozygous diploid, large-scale survey PMID:28040776
- CAALFM_C100020CA: null, heterozygous diploid, large-scale survey PMID:28040776
- PKC1 (protein kinase C): null, heterozygous diploid, large-scale survey PMID:28040776
- SKP1: null, heterozygous diploid, large-scale survey PMID:28040776
- ARP4: null, heterozygous diploid, large-scale survey PMID:28040776
- CAALFM_C502020CA: null, heterozygous diploid, large-scale survey PMID:28040776
- PLB5 (Plb5p): null, heterozygous diploid, large-scale survey PMID:28040776
- GEM1: null, heterozygous diploid, large-scale survey PMID:28040776
- MET1: null, heterozygous diploid, large-scale survey PMID:28040776
- CAALFM_CR02610CA: null, heterozygous diploid, large-scale survey PMID:28040776
- OCA6: null, heterozygous diploid, large-scale survey PMID:28040776
- PCL2: null, heterozygous diploid, large-scale survey PMID:28040776
- NGS1: null, heterozygous diploid, large-scale survey PMID:28040776
- RPA12 (DNA-directed RNA polymerase I core subunit): null, heterozygous diploid, large-scale survey PMID:28040776
- MDM36: null, heterozygous diploid, large-scale survey PMID:28040776
- MSH6: null, heterozygous diploid, large-scale survey PMID:28040776
- C6_02080W_A: null, heterozygous diploid, large-scale survey PMID:28040776
- POR1: null, heterozygous diploid, large-scale survey PMID:28040776
- HSL1: null, homozygous diploid, classical genetics PMID:30921326
- INO4: null, homozygous diploid, classical genetics PMID:30921326
- CAALFM_C109440WA: null, heterozygous diploid, large-scale survey PMID:28040776
- CAALFM_C112110CA: null, heterozygous diploid, large-scale survey PMID:28040776
- WAR1: null, homozygous diploid, classical genetics PMID:30921326
- BCY1: null, heterozygous diploid, large-scale survey PMID:28040776
- FGR15: null, homozygous diploid, classical genetics PMID:30921326
- CAALFM_C301070CA: null, heterozygous diploid, large-scale survey PMID:28040776
- CAALFM_C112880CA: null, heterozygous diploid, large-scale survey PMID:28040776
- CR_00550W_A: null, heterozygous diploid, large-scale survey PMID:28040776
- CAALFM_C102020WA: null, heterozygous diploid, large-scale survey PMID:28040776
- SUV3 (ATP-dependent RNA helicase): null, heterozygous diploid, large-scale survey PMID:28040776
- NAB3: null, heterozygous diploid, large-scale survey PMID:28040776
- XUT1: null, heterozygous diploid, large-scale survey PMID:28040776
- RPT2: null, heterozygous diploid, large-scale survey PMID:28040776
- JLP13: null, heterozygous diploid, large-scale survey PMID:28040776
- MKC1 (mitogen-activated serine/threonine-protein kinase): null, heterozygous diploid, large-scale survey PMID:28040776
- SMB1: null, heterozygous diploid, large-scale survey PMID:28040776
- CAALFM_C113290WA: null, heterozygous diploid, large-scale survey PMID:28040776
- HST7: null, heterozygous diploid, large-scale survey PMID:28040776
- HAP2: null, homozygous diploid, classical genetics PMID:30921326
- DPP2: null, heterozygous diploid, large-scale survey PMID:28040776
- TVP18: null, heterozygous diploid, large-scale survey PMID:28040776
- CAALFM_C101890CA: null, heterozygous diploid, large-scale survey PMID:28040776
- CAALFM_CR07920WA: null, heterozygous diploid, large-scale survey PMID:28040776
- CAALFM_C503410CA (mitochondrial 54S ribosomal protein mL58): null, heterozygous diploid, large-scale survey PMID:28040776
- CAALFM_C208390WA: null, heterozygous diploid, large-scale survey PMID:28040776
- CAALFM_C207740WA (uncharacterized protein): null, heterozygous diploid, large-scale survey PMID:28040776
- MNN1: null, heterozygous diploid, large-scale survey PMID:28040776
- HAT1: null, heterozygous diploid, large-scale survey PMID:28040776
- CAALFM_C703990CA (putative tRNA acetyltransferase): null, heterozygous diploid, large-scale survey PMID:28040776
- PAL1: null, heterozygous diploid, large-scale survey PMID:28040776
- CAALFM_C603590CA: null, heterozygous diploid, large-scale survey PMID:28040776
- CAALFM_C504770WA: null, heterozygous diploid, large-scale survey PMID:28040776
- ZCF3: null, homozygous diploid, classical genetics PMID:30921326
- CHO2: null, heterozygous diploid, large-scale survey PMID:28040776
- TTR1 (dithiol glutaredoxin): null, heterozygous diploid, large-scale survey PMID:28040776
- C5_02960C_A: null, heterozygous diploid, large-scale survey PMID:28040776
- TERT: null, heterozygous diploid, large-scale survey PMID:28040776
- ECM29 (Ecm29p): null, heterozygous diploid, large-scale survey PMID:28040776
- LIP4: null, heterozygous diploid, large-scale survey PMID:28040776
- IML2: null, heterozygous diploid, large-scale survey PMID:28040776
- CAALFM_C500610CA: null, heterozygous diploid, large-scale survey PMID:28040776
- CAALFM_C208630CA: null, heterozygous diploid, large-scale survey PMID:28040776
- PMT6: null, heterozygous diploid, large-scale survey PMID:28040776
- GIG1: null, heterozygous diploid, large-scale survey PMID:28040776
- ASG1: null, homozygous diploid, classical genetics PMID:30921326
- CAALFM_C105390CA: null, heterozygous diploid, large-scale survey PMID:28040776
- CAALFM_CR10040WA: null, heterozygous diploid, large-scale survey PMID:28040776
- CAALFM_C200650WA: null, heterozygous diploid, large-scale survey PMID:28040776
- CAALFM_C105230WA: null, heterozygous diploid, large-scale survey PMID:28040776
- PRE1: null, heterozygous diploid, large-scale survey PMID:28040776
- RPL21A: null, heterozygous diploid, large-scale survey PMID:28040776
- CAALFM_CR02430CA: null, heterozygous diploid, large-scale survey PMID:28040776
- CAALFM_CR09070CA: null, heterozygous diploid, large-scale survey PMID:28040776
- C2_03480C_A: null, heterozygous diploid, large-scale survey PMID:28040776
